Organism: Mus musculus
Source: Enrichr library MGI Mammalian Phenotype Level 4 2024
Set type: genes associated with a phenotype
Resource: http://www.informatics.jax.org/

Genes (42):
- Cpeb3 (cytoplasmic polyadenylation element binding protein 3)
- Ncoa3 (nuclear receptor coactivator 3)
- Ptx3 (pentraxin related gene)
- Crybb2 (crystallin, beta B2)
- Nr5a1 (nuclear receptor subfamily 5, group A, member 1)
- Prkaa1 (protein kinase, AMP-activated, alpha 1 catalytic subunit)
- Ptgs2 (prostaglandin-endoperoxide synthase 2)
- Ahr (aryl-hydrocarbon receptor)
- Olfm1 (olfactomedin 1)
- Cebpb (CCAAT/enhancer binding protein beta)
- Aqp4 (aquaporin 4)
- Bmp15 (bone morphogenetic protein 15)
- Fkbp4 (FK506 binding protein 4)
- Pde4d (phosphodiesterase 4D, cAMP specific)
- Arhgdia (Rho GDP dissociation inhibitor alpha)
- Wt1 (WT1 transcription factor)
- Npc1 (NPC intracellular cholesterol transporter 1)
- Gata4 (GATA binding protein 4)
- Pgr (progesterone receptor)
- Nrip1 (nuclear receptor interacting protein 1)
- Efna5 (ephrin A5)
- Lsm14b (LSM family member 14B)
- Mst1r (macrophage stimulating 1 receptor (c-met-related tyrosine kinase))
- Tshr (thyroid stimulating hormone receptor)
- Pappa (pregnancy-associated plasma protein A)
- Nhlh2 (nescient helix loop helix 2)
- Agt (angiotensinogen)
- Gja1 (gap junction protein, alpha 1)
- Nos3 (nitric oxide synthase 3, endothelial cell)
- Sh2b1 (SH2B adaptor protein 1)
- Fancl (Fanconi anemia, complementation group L)
- Zp3 (zona pellucida glycoprotein 3)
- Tmco1 (transmembrane and coiled-coil domains 1)
- Oas1b (2'-5' oligoadenylate synthetase 1B)
- Nr2c2 (nuclear receptor subfamily 2, group C, member 2)
- Zp2 (zona pellucida glycoprotein 2)
- Esr2 (estrogen receptor 2 (beta))
- Ptger2 (prostaglandin E receptor 2 (subtype EP2))
- Il33 (interleukin 33)
- Edn2 (endothelin 2)
- Bmi1 (Bmi1 proto-oncogene, polycomb ring finger)
- Nos1 (nitric oxide synthase 1, neuronal)

Gene set: Decreased Superovulation Rate MP:0031420
